PIANP (Homo sapiens): relations recorded in curated interaction databases

PIANP interacts with ADCY9 (IntAct/BioGRID) [PMID 28514442, 33961781]; AKT3 (IntAct/BioGRID) [PMID 28514442, 33961781]; CARMIL1 (IntAct/BioGRID) [PMID 28514442, 33961781]; CMTM7 (IntAct/BioGRID) [PMID 32296183]; DEFB127 (IntAct/BioGRID) [PMID 32296183]; GALNT12 (IntAct/BioGRID) [PMID 28514442, 33961781]; GALNT2 (IntAct/BioGRID) [PMID 28514442, 33961781]; GALNT4 (IntAct/BioGRID) [PMID 28514442, 33961781]; GHITM (IntAct/BioGRID) [PMID 28514442]; PILRA (IntAct) [PMID 30388101]; PRUNE1 (IntAct/BioGRID) [PMID 28514442, 33961781]; PTPRD (IntAct/BioGRID) [PMID 28514442, 33961781]; PTPRF (IntAct/BioGRID) [PMID 28514442, 33961781]; TCAF2 (IntAct/BioGRID) [PMID 28514442, 33961781]; TMBIM6 (IntAct/BioGRID) [PMID 32296183]; UBQLN2 (IntAct/BioGRID) [PMID 32296183].